FGD6 (Homo sapiens): relations recorded in curated interaction databases

FGD6 interacts with ACVR1 (BIND/HPRD) [PMID 15761153]; ARHGEF16 (IntAct/BioGRID) [PMID 32203420]; CBY1 (IntAct/BioGRID) [PMID 27173435]; CCDC102B (IntAct/BioGRID) [PMID 28514442]; CGN (IntAct/BioGRID) [PMID 27173435]; COL4A4 (IntAct/BioGRID) [PMID 32203420]; CTR9 (IntAct/BioGRID) [PMID 26496610]; CXADR (BioGRID) [PMID 34079125]; DBNL (IntAct/BioGRID) [PMID 26186194, 28514442, 32203420, 33961781]; GBA1 (IntAct/BioGRID) [PMID 26496610]; GRB2 (IntAct/BioGRID) [PMID 21706016]; H2BC9 (IntAct/BioGRID) [PMID 30021884]; HNRNPU (IntAct/BioGRID) [PMID 30021884]; HRAS (BioGRID) [PMID 30639242]; KCTD3 (IntAct/BioGRID) [PMID 27173435]; KIF13B (IntAct/BioGRID) [PMID 27173435]; KIF14 (BioGRID) [PMID 31586073]; KRAS (BioGRID) [PMID 30639242, 34079125]; KSR1 (IntAct/BioGRID) [PMID 27173435]; LAMTOR1 (BioGRID) [PMID 34079125]; NPM1 (BioGRID) [PMID 23402259]; PDGFRB (IntAct/BioGRID) [PMID 26496610]; PLK2 (IntAct/BioGRID) [PMID 26496610]; PRNP (BioGRID) [PMID 36543142]; RARA (BioGRID) [PMID 23402259].
FGD6 interacts with SFN (IntAct/BioGRID) [PMID 36931259]; TP53 (BioGRID) [PMID 32807901]; TRIM25 (BioGRID) [PMID 29117863]; VIRMA (BioGRID) [PMID 29507755]; YWHAB (IntAct/BioGRID) [PMID 28514442, 33961781, 36931259]; YWHAE (IntAct/BioGRID) [PMID 35271311, 36931259]; YWHAG (IntAct/BioGRID/HPRD) [PMID 15324660, 28514442, 33961781, 36931259]; YWHAH (IntAct/BioGRID) [PMID 28514442, 33961781, 36931259]; YWHAQ (IntAct/BioGRID) [PMID 28514442, 33961781, 36931259]; YWHAZ (IntAct/BioGRID) [PMID 35271311, 36931259]; ZBTB21 (IntAct/BioGRID) [PMID 27173435].